Organism: Homo sapiens
Source: miEAA, GO Annotations indirect mature

microRNAs (308):
hsa-miR-181b-5p, hsa-miR-224-3p, hsa-miR-7845-5p, hsa-miR-376a-3p, hsa-miR-6515-3p, hsa-miR-1294, hsa-miR-6825-5p, hsa-miR-4435, hsa-miR-32-5p, hsa-miR-5703, hsa-miR-5690, hsa-miR-4433a-3p, hsa-miR-6771-5p, hsa-miR-92a-3p, hsa-miR-5197-5p, hsa-miR-4524b-3p, hsa-miR-3150a-3p, hsa-miR-329-3p, hsa-miR-92b-3p, hsa-miR-126-3p, hsa-miR-4720-5p, hsa-miR-210-3p, hsa-miR-4694-3p, hsa-miR-4446-3p, hsa-miR-7703,
hsa-miR-4701-5p, hsa-miR-15b-5p, hsa-miR-195-5p, hsa-miR-577, hsa-miR-519d-3p, hsa-miR-449b-5p, hsa-miR-6884-5p, hsa-miR-4478, hsa-miR-4653-3p, hsa-miR-507, hsa-miR-379-3p, hsa-miR-6731-5p, hsa-miR-522-3p, hsa-miR-30e-5p, hsa-miR-3606-3p, hsa-miR-629-5p, hsa-miR-3616-5p, hsa-miR-6847-5p, hsa-miR-5688, hsa-miR-3134, hsa-miR-660-5p, hsa-miR-376b-3p, hsa-miR-200c-3p, hsa-miR-4784, hsa-miR-10a-5p,
hsa-miR-659-3p, hsa-miR-497-5p, hsa-miR-20a-5p, hsa-miR-149-3p, hsa-miR-181a-5p, hsa-miR-6861-5p, hsa-miR-512-5p, hsa-miR-139-3p, hsa-miR-302b-3p, hsa-miR-645, hsa-miR-200b-3p, hsa-miR-8064, hsa-miR-3671, hsa-miR-3646, hsa-miR-495-3p, hsa-miR-4538, hsa-miR-4795-5p, hsa-miR-181c-5p, hsa-miR-4314, hsa-miR-223-3p, hsa-miR-6811-5p, hsa-miR-6499-3p, hsa-miR-199b-5p, hsa-miR-874-3p, hsa-miR-1206,
hsa-miR-935, hsa-miR-221-3p, hsa-miR-6811-3p, hsa-miR-125b-5p, hsa-miR-29b-2-5p, hsa-miR-425-5p, hsa-miR-548s, hsa-miR-140-5p, hsa-miR-34a-5p, hsa-miR-3929, hsa-miR-485-5p, hsa-miR-1914-3p, hsa-miR-30c-5p, hsa-miR-20b-5p, hsa-miR-369-3p, hsa-miR-6848-5p, hsa-miR-4540, hsa-miR-6829-5p, hsa-miR-4699-3p, hsa-miR-183-3p, hsa-miR-188-3p, hsa-miR-32-3p, hsa-miR-6763-5p, hsa-let-7b-5p, hsa-miR-125a-5p,
hsa-miR-149-5p, hsa-miR-3133, hsa-miR-3123, hsa-miR-6754-5p, hsa-miR-939-5p, hsa-miR-3153, hsa-let-7a-5p, hsa-miR-363-3p, hsa-miR-128-3p, hsa-miR-6830-3p, hsa-miR-561-3p, hsa-miR-5194, hsa-miR-4642, hsa-miR-3177-5p, hsa-miR-6804-5p, hsa-miR-548t-5p, hsa-miR-4302, hsa-miR-6798-5p, hsa-miR-3678-3p, hsa-miR-425-3p, hsa-miR-665, hsa-miR-4773, hsa-miR-6738-5p, hsa-miR-98-5p, hsa-miR-4524a-3p,
hsa-miR-203a-5p, hsa-miR-7113-5p, hsa-miR-6078, hsa-miR-3664-3p, hsa-miR-25-3p, hsa-miR-548g-3p, hsa-miR-548av-3p, hsa-miR-940, hsa-miR-1324, hsa-miR-106b-5p, hsa-miR-607, hsa-miR-4668-5p, hsa-miR-2110, hsa-miR-3611, hsa-miR-4316, hsa-miR-3620-3p, hsa-miR-2113, hsa-miR-374a-5p, hsa-miR-5003-5p, hsa-miR-6734-5p, hsa-miR-3158-5p, hsa-miR-380-3p, hsa-miR-4732-3p, hsa-miR-1233-5p, hsa-miR-7977,
hsa-miR-4271, hsa-miR-5010-3p, hsa-miR-106a-5p, hsa-miR-503-5p, hsa-miR-377-3p, hsa-miR-4645-3p, hsa-miR-185-5p, hsa-miR-342-3p, hsa-miR-6893-5p, hsa-miR-5087, hsa-miR-4725-3p, hsa-miR-8082, hsa-miR-5579-3p, hsa-miR-5580-3p, hsa-miR-186-5p, hsa-miR-588, hsa-miR-181d-5p, hsa-miR-4306, hsa-miR-143-5p, hsa-miR-4722-5p, hsa-miR-101-3p, hsa-miR-3184-5p, hsa-miR-6815-3p, hsa-miR-5692c, hsa-miR-4680-3p,
hsa-miR-302a-5p, hsa-miR-24-3p, hsa-miR-4768-3p, hsa-miR-4311, hsa-miR-3064-3p, hsa-miR-3612, hsa-miR-205-5p, hsa-miR-410-3p, hsa-miR-548au-3p, hsa-miR-2467-3p, hsa-miR-135a-5p, hsa-miR-510-5p, hsa-miR-548az-5p, hsa-miR-200c-5p, hsa-miR-374b-5p, hsa-miR-573, hsa-miR-4516, hsa-miR-1343-5p, hsa-miR-6780b-5p, hsa-miR-1827, hsa-miR-302b-5p, hsa-miR-3156-3p, hsa-miR-758-3p, hsa-miR-27a-3p, hsa-miR-4270,
hsa-miR-513c-3p, hsa-miR-590-5p, hsa-miR-367-3p, hsa-miR-1260a, hsa-miR-27b-5p, hsa-miR-4644, hsa-miR-6871-5p, hsa-miR-569, hsa-miR-103a-2-5p, hsa-miR-571, hsa-miR-4685-5p, hsa-miR-3150b-3p, hsa-miR-130b-3p, hsa-miR-5692b, hsa-miR-17-5p, hsa-miR-6808-5p, hsa-miR-30d-5p, hsa-miR-193b-3p, hsa-miR-490-5p, hsa-miR-1825, hsa-miR-4778-5p, hsa-miR-4495, hsa-miR-100-3p, hsa-miR-8065, hsa-miR-1252-3p,
hsa-miR-4283, hsa-miR-1260b, hsa-miR-4786-3p, hsa-miR-23b-3p, hsa-miR-3128, hsa-miR-34c-5p, hsa-miR-26a-1-3p, hsa-miR-6733-5p, hsa-miR-4715-3p, hsa-miR-548n, hsa-miR-4453, hsa-miR-671-5p, hsa-miR-885-3p, hsa-miR-3925-5p, hsa-miR-1253, hsa-miR-4506, hsa-miR-15a-5p, hsa-miR-103b, hsa-miR-8085, hsa-miR-331-3p, hsa-miR-4649-3p, hsa-miR-193a-3p, hsa-miR-6514-5p, hsa-miR-423-5p, hsa-miR-4441,
hsa-miR-4434, hsa-miR-4281, hsa-miR-3187-3p, hsa-miR-1257, hsa-miR-4496, hsa-miR-5588-5p, hsa-miR-7849-3p, hsa-miR-6715a-3p, hsa-miR-9-3p, hsa-miR-449a, hsa-miR-511-5p, hsa-miR-30a-5p, hsa-miR-6760-5p, hsa-miR-5093, hsa-miR-217-5p, hsa-miR-1245b-3p, hsa-miR-93-5p, hsa-miR-4799-3p, hsa-miR-765, hsa-miR-4272, hsa-miR-16-5p, hsa-miR-4695-5p, hsa-miR-650, hsa-miR-21-5p, hsa-miR-411-3p,
hsa-miR-6511b-5p, hsa-miR-6868-5p, hsa-miR-513a-3p, hsa-miR-3156-5p, hsa-miR-4534, hsa-miR-557, hsa-miR-145-5p, hsa-miR-203a-3p, hsa-miR-6839-3p, hsa-miR-133a-3p, hsa-miR-6867-5p, hsa-miR-3175, hsa-miR-6837-5p, hsa-miR-211-3p, hsa-miR-330-3p, hsa-miR-6846-5p, hsa-miR-4325, hsa-miR-5583-3p, hsa-miR-362-3p, hsa-miR-199a-5p, hsa-miR-6124, hsa-miR-6739-5p, hsa-miR-302d-5p, hsa-miR-555, hsa-let-7c-3p,
hsa-miR-128-1-5p, hsa-miR-6805-5p, hsa-miR-5197-3p, hsa-miR-141-3p, hsa-miR-26b-5p, hsa-miR-7160-5p, hsa-miR-4715-5p, hsa-miR-30b-5p

microRNA set: negative regulation of fat cell proliferation (GO:0070345)
